EXOC8 (Homo sapiens): relations recorded in curated interaction databases

EXOC8 interacts with AIMP2 (IntAct/BioGRID) [PMID 32296183]; ANKRD36B (IntAct/BioGRID) [PMID 32296183]; ARSF (BioGRID) [PMID 33961781]; ATG14 (BioGRID) [PMID 21241894]; ATP23 (IntAct/BioGRID) [PMID 32296183]; BECN1 (IntAct/BioGRID) [PMID 21241894, 26387716]; BEX2 (IntAct/BioGRID) [PMID 32296183]; BICRAL (IntAct/BioGRID) [PMID 32296183]; BLOC1S2 (IntAct/BioGRID) [PMID 32296183]; BLOC1S6 (IntAct/BioGRID/HPRD) [PMID 16189514, 32296183]; BLZF1 (IntAct/BioGRID) [PMID 32296183]; BNIP1 (IntAct/BioGRID) [PMID 28514442, 33961781]; BORCS6 (IntAct/BioGRID) [PMID 32296183]; BRCC3 (IntAct/BioGRID) [PMID 19615732]; C9orf78 (BioGRID) [PMID 35241646]; CA14 (BioGRID) [PMID 26186194, 33961781]; CAPN3 (IntAct/BioGRID) [PMID 32296183]; CCDC33 (BioGRID) [PMID 32296183]; CCDC85B (IntAct/BioGRID/HPRD) [PMID 16189514]; CCHCR1 (IntAct/BioGRID) [PMID 32296183]; CDSN (BioGRID) [PMID 32296183]; CEACAM21 (BioGRID) [PMID 26186194]; CEP57L1 (IntAct/BioGRID) [PMID 25416956]; CFTR (IntAct/BioGRID) [PMID 26618866, 36012204]; CPNE3 (IntAct/BioGRID) [PMID 30021884].
EXOC8 interacts with CTTN (IntAct) [PMID 24344185]; CUL3 (BioGRID) [PMID 35563538]; CWF19L2 (IntAct/BioGRID) [PMID 32296183]; DERL2 (BioGRID) [PMID 33961781]; DHX34 (BioGRID) [PMID 22939629]; DMAP1 (IntAct/BioGRID) [PMID 32296183]; EFHC2 (IntAct/BioGRID) [PMID 19060904]; EFNA4 (BioGRID) [PMID 33961781]; EGFR (IntAct/BioGRID) [PMID 23956138, 25594178]; EHD1 (IntAct/BioGRID) [PMID 28514442, 33961781]; EHD4 (IntAct/BioGRID) [PMID 28514442, 33961781]; ELAVL1 (BioGRID) [PMID 19322201]; ELL2 (IntAct/BioGRID) [PMID 32296183]; EPHA1 (IntAct/BioGRID) [PMID 28514442, 33961781]; ESR2 (BioGRID) [PMID 29509190]; ESS2 (IntAct/BioGRID) [PMID 32296183]; EXOC1 (IntAct/BioGRID/HPRD) [PMID 9655500, 27173435, 28514442, 33961781, 35831314]; EXOC2 (IntAct/BioGRID/HPRD) [PMID 9655500, 14525976, 22939629, 24056301, 26344197, 27173435 and 3 more]; EXOC3 (IntAct/BioGRID/HPRD) [PMID 9655500, 22939629, 26344197, 27173435, 28514442, 33961781 and 1 more]; EXOC4 (IntAct/BioGRID/HPRD) [PMID 9655500, 21241894, 22939629, 26344197, 27173435, 28514442 and 2 more]; EXOC5 (IntAct/BioGRID/HPRD) [PMID 9655500, 22939629, 26344197, 27173435, 28514442, 33961781 and 1 more]; EXOC6 (IntAct/BioGRID) [PMID 26344197, 27173435, 28514442, 33961781, 35831314]; EXOC6B (IntAct/BioGRID) [PMID 26344197, 27173435, 28514442, 33961781]; EXOC7 (IntAct/BioGRID/HPRD) [PMID 9655500, 26344197, 27173435, 28514442, 33961781, 35831314]; FAM217B (IntAct/BioGRID) [PMID 32296183].
EXOC8 interacts with GOLGA2 (IntAct/BioGRID) [PMID 32296183]; GRAMD4 (IntAct/BioGRID) [PMID 32296183]; GTF2E2 (IntAct/BioGRID) [PMID 32296183]; GYPA (BioGRID) [PMID 33961781]; HCST (BioGRID) [PMID 33961781]; HGS (IntAct/BioGRID/HPRD) [PMID 16189514]; IHO1 (IntAct/BioGRID) [PMID 32296183]; IKZF3 (IntAct/BioGRID) [PMID 25416956, 31515488, 32296183]; IL1R2 (IntAct/BioGRID) [PMID 28514442, 33961781]; ISY1 (IntAct/BioGRID) [PMID 32296183]; KIAA1217 (IntAct/BioGRID) [PMID 32296183]; KIFC3 (IntAct/BioGRID) [PMID 32296183]; KRT15 (IntAct/BioGRID/HPRD) [PMID 16189514]; KRT18 (IntAct/BioGRID/HPRD) [PMID 16189514]; KRT19 (IntAct/BioGRID/HPRD) [PMID 16189514, 32296183]; KRT20 (IntAct/BioGRID/HPRD) [PMID 16189514]; KRT31 (IntAct/BioGRID) [PMID 25416956]; KRT34 (IntAct/BioGRID) [PMID 32296183]; KRT36 (IntAct/BioGRID) [PMID 32296183]; KRT76 (IntAct/BioGRID) [PMID 32296183]; LMBR1L (BioGRID) [PMID 31073040]; LNX1 (BioGRID) [PMID 22889411]; LRRC41 (IntAct/BioGRID) [PMID 28514442, 33961781]; LZTS1 (IntAct/BioGRID) [PMID 32296183]; MARCHF7 (IntAct/BioGRID) [PMID 32296183].
EXOC8 interacts with MBD3L1 (IntAct/BioGRID) [PMID 32296183]; MBIP (IntAct/BioGRID) [PMID 19060904, 25416956]; MIPOL1 (IntAct/BioGRID) [PMID 32296183]; MRPS15 (IntAct/BioGRID) [PMID 30021884]; MTUS2 (IntAct/BioGRID) [PMID 32296183]; MYOZ3 (IntAct/BioGRID) [PMID 32296183]; NAB2 (IntAct/BioGRID) [PMID 32296183]; NDC80 (IntAct/BioGRID) [PMID 32296183]; NPY2R (BioGRID) [PMID 33961781]; NTRK1 (BioGRID) [PMID 25921289]; NUP54 (IntAct/BioGRID) [PMID 32296183]; OCIAD1 (IntAct/BioGRID) [PMID 28514442, 33961781]; OLFM4 (BioGRID) [PMID 26186194]; PALS1 (BioGRID) [PMID 33961781]; PBX4 (IntAct/BioGRID) [PMID 32296183]; PCM1 (IntAct/BioGRID/HPRD) [PMID 16189514, 32296183]; PIK3C3 (BioGRID) [PMID 21241894]; PLEKHA4 (BioGRID) [PMID 31091453]; PPFIA1 (IntAct/BioGRID) [PMID 28514442, 33961781]; PRG4 (HPRD) [PMID 9655500]; PRR35 (IntAct/BioGRID) [PMID 32296183]; PTPRH (BioGRID) [PMID 28675297]; RAB3IL1 (IntAct/BioGRID) [PMID 19060904]; RAB8A (IntAct/BioGRID) [PMID 27173435]; RALA (BioGRID/HPRD) [PMID 14525976].
EXOC8 interacts with RALB (IntAct/BioGRID) [PMID 14525976, 21241894, 24056301, 26387716, 27173435, 28514442 and 1 more]; RAPGEF3 (BioGRID) [PMID 32296183]; RET (BioGRID) [PMID 16189514, 32296183]; RINT1 (IntAct/BioGRID) [PMID 32296183]; RNF4 (BioGRID) [PMID 29180619]; RPA1 (BioGRID) [PMID 35831314]; RPA2 (BioGRID) [PMID 35831314]; RPS9 (IntAct/BioGRID) [PMID 30021884]; RUBCN (BioGRID) [PMID 21241894]; RUSC1 (IntAct/BioGRID) [PMID 32296183]; SASH1 (BioGRID) [PMID 30480076]; SCARA5 (IntAct/BioGRID) [PMID 32296183]; SCN2B (BioGRID) [PMID 26186194, 33961781]; SDC3 (BioGRID) [PMID 28675297]; SEPTIN9 (BioGRID) [PMID 30975701]; SH3BP1 (IntAct/BioGRID) [PMID 28514442, 33961781]; SIGLECL1 (IntAct/BioGRID) [PMID 28514442, 33961781]; SLC27A2 (IntAct/BioGRID) [PMID 28514442, 33961781]; SMAD4 (BioGRID) [PMID 31932471]; SNAPC1 (IntAct/BioGRID) [PMID 32296183]; STMN3 (IntAct/BioGRID) [PMID 32296183]; SYCE1 (IntAct/BioGRID) [PMID 32296183]; SYT17 (IntAct/BioGRID) [PMID 32296183]; TADA2A (IntAct/BioGRID/HPRD) [PMID 16189514]; TBC1D22B (IntAct/BioGRID) [PMID 32296183].
EXOC8 interacts with TCF12 (IntAct/BioGRID) [PMID 32296183]; TCF4 (IntAct/BioGRID) [PMID 32296183]; TFIP11 (IntAct/BioGRID) [PMID 32296183]; TLN2 (BioGRID) [PMID 22939629]; TMEM43 (BioGRID) [PMID 33961781]; TRARG1 (BioGRID) [PMID 26186194, 33961781]; TRIM14 (IntAct/BioGRID) [PMID 32296183]; TRIM21 (IntAct/BioGRID) [PMID 32296183]; TRIM27 (IntAct/BioGRID) [PMID 32296183]; TRIM54 (IntAct/BioGRID) [PMID 32296183]; TRIM67 (BioGRID) [PMID 36215168]; UBA6 (BioGRID) [PMID 35831314]; ULK1 (BioGRID) [PMID 21241894]; UQCC2 (IntAct/BioGRID) [PMID 32296183]; USHBP1 (IntAct/BioGRID/HPRD) [PMID 16189514, 32296183]; USP54 (IntAct/BioGRID) [PMID 32296183]; VPS16 (BioGRID) [PMID 32296183]; VPS37B (IntAct/BioGRID) [PMID 32296183]; WASHC1 (IntAct/BioGRID) [PMID 24344185, 32296183]; YWHAZ (BioGRID) [PMID 35271311]; ZC2HC1A (IntAct/BioGRID) [PMID 32296183]; ZNF177 (IntAct/BioGRID) [PMID 32296183]; ZNF35 (IntAct/BioGRID) [PMID 32296183]; ZNF566 (IntAct/BioGRID) [PMID 32296183]; ZNF628 (IntAct/BioGRID) [PMID 32296183].
EXOC8 interacts with ZSCAN4 (IntAct/BioGRID) [PMID 32296183].
EXOC8 is in a complex with EXOC1 (IntAct/CORUM) [PMID 11493706, 14681455, 22420621, 25964651, 26240175]; EXOC2 (IntAct/CORUM) [PMID 11493706, 14681455, 22420621, 25964651, 26240175]; EXOC3 (IntAct/CORUM) [PMID 11493706, 14681455, 22420621, 25964651, 26240175]; EXOC4 (IntAct/CORUM) [PMID 11493706, 14681455, 22420621, 25964651, 26240175]; EXOC5 (IntAct/CORUM) [PMID 11493706, 14681455, 22420621, 25964651, 26240175]; EXOC6 (IntAct/CORUM) [PMID 11493706, 14681455, 22420621, 25964651, 26240175]; EXOC6B (IntAct) [PMID 14681455, 22420621, 26240175]; EXOC7 (IntAct/CORUM) [PMID 11493706, 14681455, 22420621, 25964651, 26240175].